uridine transmembrane transporter activity
Xenopus tropicalis, Gene Ontology annotations

Enables the transfer of uridine, uracil riboside, from one side of a membrane to the other.

Identifier: GO:0015213
Parent terms: is a pyrimidine nucleoside transmembrane transporter activity
Aspect: molecular function
Evidence codes: IEA electronic annotation

Genes annotated directly (3):
- slc29a1 (solute carrier family 29 member 1 (Augustine blood group)): enables, IEA
- slc29a2 (solute carrier family 29 (equilibrative nucleoside transporter), member 2): enables, IEA
- slc29a3 (solute carrier family 29 (equilibrative nucleoside transporter), member 3): enables, IEA
